H2BK15ac_H1
Homo sapiens, Harmonizome dataset Roadmap Epigenomics Histone Modification Site Profiles

Set type: histone modification site profile
Association: gene-histone modification site profile associations by modification of histone near gene in cell or tissue
Measurement: histone DNA-binding by ChIP-seq

Genes (2031):
SRPK1, MIR4738, APBB2, CPT2, LIME1, SMAGP, MMP10, DIXDC1, SLC6A17, SWAP70, CDHR4, HABP4, AP1B1P1, DCAF15, REEP5, ZNF689, PPM1J, STRBP, LZTFL1, NIPSNAP1, HCLS1, JKAMP, GMNN, PEG10, USP32,
CPEB1, SAC3D1, LOC389247, PP12613, HNRNPA2B1, MCM2, PARP1, TEX55, SLC16A2, MBLAC2, TMEM44, ERO1A, ZNF232, DEFA10P, CNNM2, CBLN3, PARP10, EIF3J, ADGRD1, SREBF2, EFNB3, C9orf43, BTBD9, DGKE, MNX1,
ISG20, SRSF7, SLC47A1, MIR1470, SBNO2, STOML2, AHCYL2, SPINT1, CATSPERQ, ZNF785, DMAC2L, LRP6, UCK2, RPRD2, KLK6, LRFN2, B9D2, L3HYPDH, ARPC4-TTLL3, SH3GL3, LYPD6, IKZF4, ARID3B, LOC283335, KMT2A,
FPGS, PRRC1, RAB4B-EGLN2, PELI2, LINC00469, CCDC136, CENATAC, PYCR3, L2HGDH, TMEM248, LOC100506178, SNRPE, ZNF836, RAB4A, PLEKHH3, UCP3, ESD, IGSF11, MOB4, ST7-OT4, MCF2L, ACBD5, BANF1, ZNF236, FREM2,
SLC15A1, SPINDOC, PRSS33, MIR1204, ST7L, SIGIRR, TBXA2R, RPL10A, PFDN2, PRAMEF12, NTN5, TTLL13, ATP6V0C, FLAD1, CYFIP2, EED, SFTA1P, RMI1, TCF12, CLDN19, ZBTB14, MACF1, FAM234A, LIG1, BTN2A3P,
SMAD1, TNNC2, MSRA, STX4, PLXDC2, PAIP2, C9orf72, FA2H, MBTD1, MYD88, BICD1, NTSR1, NDRG1, UROD, PDAP1, HILPDA, CBX3, EFCAB13, ADSS1, RGL3, SSBP2, PHOX2A, SNORD4A, VKORC1, XKR8,
IER3, ARC, TIMM10B, RHBDD2, MAP6D1, NOPCHAP1, DIO3, MTIF2, ACSF2, GPT2, ORC6, RAD51L3-RFFL, NCAPG2, PERM1, MRPL49, NAIF1, FGFR4, EXTL3, CEP41, AKT1S1, CAMKMT, TBXT, KLHDC3, FBL, IDH2,
RCBTB2, SPTBN4, FAM149A, MKKS, SGCB, TACR1, SKI, TXN2, TMT1B, PGP, TFF3, KCNN2, RASAL3, HAAO, TESC, MIEF2, SLC22A8, PPP1R3D, ZNF793, IDNK, PSPN, LOC399815, TMEM88, TSEN15, COX6B2,
ANK2, CYBC1, FMN1, FAM184B, PTN, MIR378D2, ZNF326, FCHO1, LAD1, PROM1, UBXN7, NCKAP5L, UBL7, NDUFB8, ASCL2, PMF1-BGLAP, ATP5MC2, NOL4, COL9A2, TOMM20L, TMEM131L, RPH3A, CHN2, SPEF1, HMCN1,
MTHFD2, SLC6A4, RBM4B, PDPN, TCAIM, TMBIM4, CEP170B, TYW5, COL21A1, ARHGAP5, TMEM25, APBA2, TEX264, GGCT, HMCES, CIZ1, BSX, DUSP3, ANKRD13C, RNF167, TSHZ2, KRTAP10-2, PIGV, SPATC1L, TNNI3,
LRFN5, DRC8, F2R, SPTLC3, CD81, ENTPD4, TGIF1, MDGA2, NUDT15, NIN, DOC2GP, CDCA7, AMIGO3, PFAS, ATP23, RSPH6A, HMBOX1, GSN, DBX1, SLC39A14, C4orf46, SEPTIN9, FAM43A, ELP5, SNX18,
CLIC6, SCGB1C1, ITGA11, CHDH, FKBP1A-SDCBP2, GMFB, MIR146B, NR1H3, SLC39A13, AK1, STARD4, C2CD2, SAMD12-AS1, THEM4, BRD3OS, FXYD6, LRTOMT, AMIGO1, NEXN, FBXO8, UQCR10, CYP3A43, NR4A1, PACS2, ERLIN1,
PIP5K1B, ITGAV, KCNE4, C15orf61, CCDC186, WIF1, MED29, C15orf32, LPCAT4, GLRX, MYH2, SNX5, ABCC10, MIR4423, XAF1, HDAC7, TAGLN3, LOC148413, CORO1A, SHISA2, PLCB4, TBCEL, ODAD3, MRPL36, CFL1P1,
HACD4, PGAP1, TOLLIP, GANC, CDK2, CXCL14, TUBB4A, ABTB2, PPY2P, CLPTM1, MOCOS, ARHGAP10, CAST, MIER2, VSTM5, RHBDF1, ZNF790, LRRC8C, TINF2, HPX, TRHDE, CLCN1, OLFM1, GSX2, KBTBD4,
LPAR3, ACTN2, OGFR, CRELD1, RNF122, HAUS4, C2orf80, YARS1, SOX21, ZNF69, KISS1R, LINC00303, KCNMB4, SPATS2, ARRDC1, SIGLEC7, JAKMIP2, RAET1K, SLC27A4, CEP20, MIR4755, CHCHD4, AMER3, MOGAT1, MIR92B,
PRTFDC1, DGCR8, SNTG2, C1R, NCKIPSD, PTBP2, HCRT, CEND1, PTOV1, RASSF9, MIPOL1, CMC2, TEX22, TNFAIP3, TTC39A, ISG20L2, TCF21, TLCD3B, KLHL23, USP21, ATP1A1, PRDM10, EMC4, LPAR2, RETSAT,
ANG, TNIK, C2CD3, LSR, LINC00304, FEN1, ARHGAP5-AS1, ICAM3, MTCH1, C16orf86, MRPS34, PDGFRA, MIR4756, BMP2, C1QTNF4, PMEL, KDM4C, UQCRC1, AGRN, SACK1E, LINC02872, POLR1D, UPF3A, PPP1R12A, CRX,
RILPL1, ADD2, ARHGEF19, DYNC2H1, MST1, INSIG2, BCRP3, LRRC38, FAM177B, ESRRG, RAVER2, PID1, TAGLN, CHSY3, HMBS, LAYN, GGPS1, RPL22, MIF, GFRA1, TEC, H4C3, MAPK1IP1L, ATF1, TMEM26,
EVPL, STIM1, SLC49A4, CNOT8, ST3GAL5, DEDD, GABRB1, PIP5K1A, TMEM37, SRSF8, SELENOF, OTUB2, FBXL5, FAM117A, ARHGAP18, PACSIN1, TMEM62, LOC728743, MYH11, OSGEP, TRIM32, TXNDC16, PREPL, PPFIBP2, P3H4,
MAD2L1BP, MRPL4, GALNT16, CMC1, CYTH2, SLC4A11, TTC32, EEF1AKMT3, FBXO22, CAPZA1, UGT1A6, MRPL11, RABGGTA, CRHBP, MRPS16, KLHL3, MEAF6, GJB5, KRT4, ARL15, ABRACL, CD109, FLCN, MIR4468, TBCA,
MAP1B, CD276, CHMP4A, GCLC, MYO1F, VSIG10L, GPBP1L1, PGAP6, SMOC1, IL17RE, DCC, TRAF3IP2, H2AC20, NT5DC2, KIAA1671, MAST2, SGSM2, THAP7, NAA50, POLE3, TLR3, SERTAD1, C8orf34, ZMAT5, BIN2,
PRSS22, GLTP, LRIG2, ACTA2, TOB2, MAT2A, TIGIT, SLC39A6, GEMIN8P4, MRPL14, DNAI1, DBIL5P, C1orf115, NFE2, UQCC6, GOLGA4, H1-5, MARK2, FBXO27, GPRIN3, CEP170, TMEFF2, CTTN, CHRNA2, PKP4,
ITSN2, SNAPC2, DKFZP434A062, SCN9A, RBM7, TIMM13, LOC149950, GSTO1, MGAT5B, SCAF8, ZNF385B, SULT1C2, CATSPERD, LOXL4, DNAJC15, ZNF281, SLC25A11, SCUBE3, DUSP26, CDKL2, HBA1, ICAM1, PALS1, KLHL42, CCDC90B,
PES1, S100B, TFAP2E, ATOX1, MSC, HDGFL3, PLEK2, RUBCN, KBTBD6, LHX2, UBXN8, GNRH2, EIF1AD, ITGB1, DCAF6, STRIP2, LCN2, PPP1R37, EIF2B5, MTDH, SUPT16H, ZNF251, MDC1, PIGQ, FGF4,
ESRP1, PEAK1, WDFY1, FAM111A, RAMAC, SERINC5, TEAD2, MIR4460, CCDC88B, LOC100507391, CIMIP1, RNF223, TTC28-AS1, DGKQ, ZNF655, NDUFB2, NASP, SEC23IP, C3orf36, LOC100630918, FHIP1A, APOC1, SMO, AARSD1, TMEM107,
GAL3ST3, CRIPTO, STRN, SAA1, C1orf116, PHETA1, LRRN4, COA7, EIF4H, TIRAP, GGT7, MAP1A, CIB2, PRLR, PIM1, SART3, HASPIN, PMF1, GOLM1, PTDSS1, INTS14, LOC728752, STUB1, TMEM145, CYSTM1,
ECE1, TMEM63B, DUSP29, IRF6, LOXL2, CIB4, SELENBP1, PFKFB2, ACOT2, HSPA2, SEC11C, SLC25A33, ARHGEF11, TMEM151A, UIMC1, ITGA4, MRTFA, MYH14, LOC648987, EDEM2, POLR3G, RHNO1, TMEM258, PDXK, BEND7,
TGFBRAP1, ERAL1, SLC29A2, DDHD1, SLC30A3, SCAF4, HSPB7, LINC00265, KSR2, ATP6V0E2, AMT, LYPD3, CNR2, SLC27A1, GALNT3, NUDT5, KANK2, LOC643770, COX20, PTGDR, TMEM91, MMADHC, BORCS6, MYBL2, MIR769,
SYTL2, MRPS7, NBEA, DXO, MIR4533, ABI3, PCSK1, TLR5, ARHGEF16, ZFP69B, ITIH4, PLAC9, HAGH, LGALS12, SEZ6L2, ESYT2, NOLC1, ANKK1, CHRM4, ZNF808, EIF3L, NANOG, WDTC1, ECE2, UBE2S,
DEGS1, SEPTIN7, TIMM50, SRPK2, RPP25L, EXOC7, PDE6G, PLD5, IFITM5, LOC643923, SARS2, POGLUT1, CDKAL1, PAPOLA, EFHC1, FBXO24, MIR635, BCAT1, LPP-AS2, TP53, MPRIP, CYRIA, GLIPR1, RPA2, RAB5C,
C18ORF21, LMLN, DLD, GDAP1, LINC00574, CXCL3, SHISAL2A, VWDE, NKIRAS2, RUFY1, TAC1, S100A2, SLC9A8, LRRC34, ETHE1, CD52, MEPE, MIR497HG, OR10S1, RPS3A, PSD2, LYSMD1, SYBU, TMC7, UBAC2,
AEBP1, CAV2, GULP1, RPRM, SERPINE1, SUGT1P3, CARMIL1, TMEM9B, ZBED10P, PLEKHA3, CADM3, ASCL1, H2BC21, PURA, GRN, LMNB1, RPL22L1, CNPY2, RNF149, ANKRD27, PNMA8A, TGFBR1, VPS18, SLC7A1, BUD31,
CXCR1, RAD51, TMEM187, NPBWR2, CUL5, RPS5, H4C1, SPECC1, INPP5F, SKAP2, MGA, PITPNB, FNIP1, DLL4, SPMAP2, ANAPC4, BEND6, NT5M, TAF6L, C2orf76, RGS9BP, PEX19, ACAD11, FAM219A, SH3TC2,
HSPA8, ARHGAP45, RNF175, RFX3, FLI1, G3BP2, ZNF663P, LIMD1, MFSD8, HAS1, CEP192, NEURL1, FLJ12825, LPIN3, MPI, CMTR2, PEX6, POGLUT3, PCDHAC1, HS3ST3B1, DDX25, MIR3975, DDI2, NAE1, DRD5,
PEX11B, TMEM229A, SNRPF, CALHM6, LOC100505658, TP53INP2, HSD17B4, CASKIN2, METTL25B, KRABD3, ORC1, OR6X1, SIAH2, PLPPR5, ADCK2, FOXN2, DRC9, WDR97, ZHX2, KHNYN, SCO2, C3orf80, DCTN1, CTCF, NOP53,
MIR1323, SLC35E4, SLC7A6, SLC29A3, C1QTNF2, MIR4532, NXPE3, MCF2L-AS1, MAN2B1, LOC100130238, SETD2, PRKAR1A, HIVEP1, SLC38A8, KAT2A, ATAD5, SERF2, SCYL3, LIPG, ZNF331, SNX14, HESX1, ELOVL7, ASB9P1, SPSB2,
PSME3, CLK1, ITSN1, GFOD3P, AMPD2, ERCC6L2, LRPPRC, ABHD8, ADRM1, PHKG2, GCC2, OVOL1, CACFD1, PTGES, CFAP92, TRPC4AP, UFC1, HACL1, STK3, FST, PRSS30P, CADPS2, RAB38, LOC100134368, PRADC1,
MBD6, TMEM277P, DEPDC1, PPM1L, LOC100133315, LOC100132356, SLIT2, NEMF, GALNT5, IL3, RDH11, TUBA1B, TMEM215, ENTPD6, AP1M2, TMEM219, CDC73, ACO2, CEACAM8, THBD, SNORD42A, CCDC148, AGAP2, DRC12, UNC5C,
TSLP, KLF4, SLC13A4, LAMC1, NUDT19, GNGT2, TOGARAM2, CHST13, UBAP2L, ARL2-SNX15, KLHDC8B, NMU, MYL11, PCDH7, KRTAP5-6, DIPK1C, LAMA3, PGRMC2, HERC1, ITPR2, STAP2, NEK4, TMEM131, TRIM35, OAS3,
PWWP2B, EEF1B2, SLC26A2, HMGXB3, KCNN4, PSMB5, PTGFRN, NIT1, HNRNPUL2-BSCL2, ELOVL6, HIPK2, TLCD1, DHDH, ATP6V1B2, TMEM106B, MPZL2, TEKTL1, PPP1R3G, IL17RC, HEBP2, LMF2, ALKBH8, QARS, PHF5A, PATJ,
PHYHIPL, SLC41A3, SMG7, MIR611, MPP2, GIT1, FEZF2, WWOX, ENAH, SPIN1, ZNF579, ATCAY, MTRFR, ZFAND4, SRP54, ZNF629, NPY2R, DDX54, RITA1, WFDC10B, NQO1, ENKD1, PRKCB, GBA1LP, SAMD14,
LOC284294, GSTM2, TULP3, HNMT, COTL1, BLTP2, RDH10, LAPTM4A, PRPF38A, BRCA2, SCTR, MIR3186, DLX1, NFKBIE, GPSM1, SFXN3, TGS1, ARID4A, BICC1, PAF1, HDAC1, MIR377, FOXL2, S100PBP, PACSIN3,
CAMP, NBL1, ZNF274, NDUFAF7, HEMK1, TBC1D10A, METTL1, PHYHIP, MIR3131, ALS2CL, GGACT, SERPINB1, BASP1-AS1, ORC3, ZNF616, CAND2, NHLRC2, RNF139, SCYL2, DPYSL5, MTFR1L, DHRS13, COPS7A, MAST4, MIR601,
KRT8P41, MAB21L1, LINC00488, ELP2, KIF16B, BTF3L4, C2CD5, TEX26, AP3D1, RARS2, SLC66A3, BZW1, PRLHR, ARHGEF12, PM20D2, ERCC1, LOC284798, COL1A2, EPHA6, STK40, SP1, GATAD2B, SUCO, REV1, TRAF1,
PLSCR3, CAPRIN2, LOC100128288, CSF3R, MIR4522, RPS3, EHBP1, CTDSPL2, DHX34, COPG1, MIR2110, ZMYND12, SLC9C1, HHEX, H1-0, CIMAP1C, HVCN1, CEBPZ, FZD8, SLC2A4, WDHD1, NEURL2, LOC440461, SLC25A6, FZD10,
EXOSC4, LILRA4, CIAO3, FDXR, RFX8, RAB4B, CISD2, CRYBA1, EFCAB11, MRPL58, LEKR1, SRSF1, DESI1, HSPB6, MIR4754, ETNK1, RAB11FIP5, GRAMD2A, KNOP1, ITM2B, NFU1, PIRT, IFT43, GPR83, RETREG2,
HELZ2, HIVEP2, RBL1, DLX5, RHBG, AGT, PCMTD2, PTPN5, BLVRB, TMEM115, FOXI2, CEP44, MRM1, HES4, SH3RF1, ZC3H12A, FAM24B, ALG3, ERAP1, NRG3, DGKH, IKBKE, KIAA0040, WFIKKN2, TBC1D17,
ADSS2, TMEM179B, ADISSP, NCR1, ACER2, TFAP4, RAB3A, SH2D4A, RRBP1, EFNA4, UNC5B, RNASEH2C, GLIPR2, SLC6A15, INAFM1, C1RL, MYO1E, WDR83, EBI3, PGCKA1, SNHG7, TFAP2A, LYSET, XRCC6, CAMTA2,
KCNS3, ORMDL3, BSDC1, KLHL10, MIR429, DNAJB2, CDC42EP2, PPP2CA, SLC25A45, PDE12, PCP4, NEDD8, MYH7, CD164, NELL1, SNUPN, SH3RF2, TXNDC12, CENPN, GPBP1, HS3ST6, FDXACB1, YWHAB, PTPRT, ARID4B,
NUB1, AGO2, TIGAR, PRICKLE1, MIR34C, MROH6, HSPA14, MIR34B, SETD5, CNNM4, H1-9P, PHLDA1, UNC13B, SRMS, PDSS2, WNT9B, ANKRD39, ADARB2, CDIPT, TRIM56, LOC730102, CPPED1, LIN9, EFCAB6, NUMBL,
MYO9A, BOC, CHCHD6, TGFB3, ZNF584, SPAG7, KMT2E, NEK7, SMIM29, TSEN2, PKHD1, KCTD7, NUTM1, SFN, MASTL, PDGFRL, RNF31, CCDC163, CTSA, ST8SIA3, NOP16, DTNB, ZNF271P, RPL31, SLC19A2,
ERC1, SAE1, LPP, WDR1, IL17RB, TMEM60, PIP4K2B, TACR3, CDS2, DHRS4L1, PHF11, MYLIP, SRBD1, MIR4683, SNX13, LINC00339, RAB11B, MESD, ZNF148, SMTNL1, PYY, OIP5-AS1, PRECSIT, PAQR9, SSH2,
DYNLT5, RUNDC1, ITGB8, BROX, NT5C2, TBPL1, TSPAN11, NAGLU, PPP2R5B, KANK1, RBM18, ZDHHC17, NDUFB1, MAP4K1, BTD, LOC100270746, SKIDA1, PPP2R5A, RHOV, NOS1, NKX2-6, PARD6G, PLA2G3, BCL2L12, ZSCAN30,
TRIB2, UFSP2, IL17A, SLC35G2, INPP1, MIR183, AQP11, TRIR, ATP2B4, ZHX3, ALCAM, GATD1, KIT, NR1D2, MIOS, B3GNT7, SNORA52, FKBP1A, BASP1, ZNF574, AMIGO2, SIRT5, FNBP1L, CFLAR, SKAP1,
MYOM2, C22orf39, HS6ST3, FAHD1, TRPC4, SNX24, UTP18, QSOX1, SMARCA2, CNOT3, ATF7, FBXO39, FICD, WFIKKN1, COL6A3, LOX, TMEM109, LOC100131289, YARS2, PROZ, AOAH, TTC7A, SPRY4, CDK5R2, SMARCC1,
PTGR3, SLC5A5, CDK19, TTI1, DLGAP1, ARFIP2, LOC148709, TULP2, ESRP2, AHSA2P, NEDD8-MDP1, MORN4, PXK, MMP9, CLRN2, RAB11FIP3, SLC26A6, FAXDC2, FAM171B, SLC22A20P, DYNC1LI2, PRDM12, ESR2, ENO4, AHSA1,
N4BP2, CCDC97, RERE, DCTPP1, IL22RA1, INA, LINC00200, CELSR2, ECHDC1, FOXL2NB, GRP, BRSK1, LARGE2, PMP22, DNAJC7, MIR3690, CAPN11, FNDC8, NPAT, LIAT1, HYI, CNOT4, TSLIG3C, AKAP10, BTN1A1,
KCNK5, ZSCAN22, CLDN5, PALM3, DCUN1D3, TRIM25, MCCC2, KIF3C, MAP2K7, ABCC5, LONP1, ARHGAP4, ATP6V0A4, DDIT4L, FUT9, AIDA, PCCA, CCBE1, LOC100506023, FERD3L, RNF114, MMP17, ONECUT2, ADCY1, IBTK,
HNRNPUL2, NDUFS3, MACROD1, CEP68, CDH11, AP2M1, DYNLL1, CENPL, PACSIN2, RIMS4, CKB, MTERF3, AP3B2, AKAP12, CYBA, EXOSC5, LNX2, STK25, TYMSOS, LHFPL4, LRRC55, NADK2, DSP, DBF4B, LHX8,
CHI3L1, CPXM1, MIR199B, SIX6, MSL2, DSTYK, KCTD11, P2RX6, MCMDC2, PRELID3A, NKG7, PEMT, FBXL18, TIMP2, BAIAP3, PPP1R27, SPTB, BUD13, TCN2, SLC2A5, OSBP2, WSB1, SETD9, TBX6, LRR1,
GXYLT1, ZNF114, HSPA5, DCPS, FFAR2, SGCE, GTF2E2, NIT2, ASPHD2, RASL10B, CAP1, ZNF74, MCRS1, SMURF1, ELMOD3, TOR4A, SPIB, SLX4IP, SYNPO2, HSPA12A, PPARD, SNCG, SPATA22, CCDC25, VWA8,
TIFA, MEDAG, FNIP2, ARL2, ZDHHC14, HOMER3, CCDC87, SNX32, MSLNL, APOA5, SMPDL3A, RAD23B, CKAP2, CDK3, GNAS-AS1, RCL1, PRRX1, LDAF1, LTAP1, UHMK1, TMEM18, RNF168, HOXC8, RAB3B, CNTLN,
MME, TMEM161B, SLC67A2, CDH4, L3MBTL4, ERLIN2, RPRD1B, ALOX5, KIF5C, TFCP2, OVCA2, AKR1D1, KDF1, KLK8, ZNF446, CIAO2A, C9, FAM20B, DCTN6, GRIN2B, RBBP4, NPR2, HIRIP3, CDNF, ASXL3,
KIF5A, LOC645434, ZNF71, GABARAPL3, TMEM43, SYT10, PRDX6, KCNA3, PRDM6, SLC47A2, LSS, ACSM6, MSMO1, C11orf71, SYNE3, GHRH, CMTM2, MTHFD1L, QTMAN, CDC7, ARHGEF2, ZBTB7C, ATXN2L, SYNGR3, WFDC1,
SLC22A3, YPEL4, PSMA1, PLOD2, SORD, CSNK2A1, MRPS12, PIGP, RNF145, ETV1, KIF21A, GNG3, MAP2K3, SLC37A2, AUH, SPART-AS1, SOCS7, LSM14A, RNF207, ELMO1, CITED4, VWA5B2, MIR184, JMJD7, GPR4,
DARS2, ZNF750, FBXW4, NCMAP, CAVIN2, TM9SF1, FETUB, NMRK2, KAT7, TPM2, SNTA1, RRAGA, RNPEP, IDE, BAG3, UQCC3, PRXL2A, GEMIN5, SMIM5, PLEKHA5, CBR3, RAVER1, DAPK1, PSME2, NEAT1,
HMGN1, THAP7-AS1, SCG3, DTX3, NUDC, MYCBP2, CZIB, CCDC63, ANXA4, MELTF, DZIP1L, TMEM63C, CRADD, EML4, ATP1A3, CCDC71, KLHL2, EGFEM1P, ZNF106, LINC00619, NCOA2, NDUFS2, GPR27, CDRT7, CD2BP2,
NUP210, MIR1276, PRR7, SMIM11, RIPK2, TRIM44, CETN3, UBE2K, USP1, PAFAH1B2, PRCC, CAP2, MIR4513, FXYD6-FXYD2, TMEM68, KDM5A, INO80, GNRHR2, PTAFR, CNNM3, APLP2, ZBTB42, LOC145783, NHLRC1, HS3ST4,
GLS2, PRR18, MEA1, DLEU1, MIR4320, NFYB, VDAC1, STAU2, FBXL19-AS1, JCAD, BATF2, OCIAD1, CD74, NUP205, ODAD4, CDC123, RHOJ, RNF121, FBXO10, ALDH18A1, SPEN-AS1, UNC119B, SERPINA12, ABCD3, TCFL5,
MIR96, NIPAL3, OSBPL9, RNASE4, ARHGAP22, DBI, SLC29A1, MMP11, BAIAP2L1, RBPJ, VAMP2, RNF217-AS1, LOC100506472, NAXE, LOC283299, FBXL12, ACSL3, PANK2, CCDC116, GMPR2, WFDC8, PNPLA3, DCHS1, SLC16A8, GDF9,
SMIM43, EPB41L5, KLF16, ST6GALNAC2, PARP3, NAB2, LINC01465, COL27A1, BCL11A, TK2, LIMD2, SS18L2, KDM2B, ADCK5, ZFAND3, B3GAT1, RASSF5, PCDHGA11, APC, ABHD4, GRIA4, RRP15, STAC, FHL3, HOXA3,
LNPEP, TARS1, SCLY, ATP13A2, STAT6, MIR4672, PGM1, DHCR24, CNDP2, AP4M1, LZIC, NPHS1, YAP1, MT1A, COL6A1, ST3GAL1, ANKRD13C-DT, CFAP90, COX7A2L, ANGPT2, TCF25, FKBP1B, NPM2, TREML1, IPO8,
PSMB8, PYDC1, RASGEF1B, ST14, ACTN3, UBAP1, CPVL, NUDT16L2P, TCP10L3, SRD5A3, LOC646268, MIR516A2, MOAP1, MIR1914, FAM201A, RPS6KC1, PRDM10-DT, SYVN1, SDC1, MIR4694, CEP85, CMTM8, ZNF133, VTN, COLCA1,
MXI1, PPP1R35, CACYBP, KDM8, DCAF12, CSRNP1, PIANP, DLGAP4, PPME1, HAPLN3, SYT2, ASAP1, PLEKHG5, ELOVL1, MIR935, SIRAL2, NHEG1, PCM1, LOC100505666, HLA-DPB2, ANKRD17, ATRNL1, CFL1, PDE3B, FLJ36777,
GUCA1A, IL20RA, MRPS35, ZACN, DNAJA3, ARL4D, ARPC4, VPS37B, USH1C, STRADA, NSMAF, DNAAF5, LOC100130093, MIR568, MECOM, UBE2QL1, LOC644838, SYPL1, ETFDH, KIF12, SRL, PARM1, FMNL3, S100A1, KLK1,
ANKRD10, USP5, NEUROG3, CNOT6L, C1orf50, RMP64, HIP1, ARID3A, FANCI, HGD, POFUT3, KRT17, RPL13AP20, LOC554223, SPRYD3, PRR12, SRSF9, MATN2, DAP, C20orf202, ZNF749, ITGB2, VPS28, LENG1, CHCHD5,
SLC71A1, PAQR8, GABRA5, ENOX1, SERF2-C15ORF63, CNGA4, CDCP1, GPX7, ERBB3, NUP35, SLC25A12, CDIN1, SULT1C4, DOC2B, ZFP64, ZNF544, PTGIR, MIR609, WNK2, ZDHHC8BP, ALS2, KIF20B, OLA1, CNPY3, FOXM1,
PPP4R3B, HMGCR, DKFZP434J0226, GAA, RNF169, VTCN1, PSMD8, MRGPRX1, APEX1, DIPK2A, ZNF665, ZNF613, SPSB4, SLC13A2, MUC17, MUC12, CPD, NPC1, NUP62, CSHL1, CHST2, NECTIN3-AS1, DRAM1, TSLIG1, JMJD7-PLA2G4B,
ZSCAN31, HNRNPK, GOT2, LRCH4, PRCP, HRH2, FAM24B-CUZD1, ZNF561, ZFP36, SMPD1, NUMA1, KIAA0513, CEP43, MPZ, MTX1, SNAPC1, TGFBI, AQP4-AS1, ACOT4, RNF2, ARL8A, TBXAS1, AFAP1L2, KCTD8, KRABD5,
TMEM87B, PFKL, GPATCH4, DCAF4L1, KLHL25, TBC1D14, INTS9, ST7-AS1, C6orf141, TMEM98, LOC100288846, PTK2B, MIR130A, HS2ST1, PAOX, ATM, PNOC, PRRT2, AGPAT5, GIPC2, LOC653486, SOCS4, MIR1908, MPV17L2, ULK4,
MYL3, TADA3, TRPC1, HCG11, IGF2BP1, PRIMA1, DECR1, TRIM22, SLCO3A1, ZNF345, MYBPC2, DUSP16, ABHD17A, MAP3K14, SND1, DLEC1, REEP4, MB21D2, TSPYL3, ART3, TMPRSS13, CD79B, KLHL12, GOLT1A, RNF135,
NQO2, ZNF566, LRBA, FAM221B, IDH1, NDUFS1
